Organism: Mus musculus
Source: miEAA, miRWalk Diseases mature

microRNAs (6):
mmu-miR-200a-3p mmu-miR-200b-3p mmu-miR-200c-3p mmu-miR-21a-5p mmu-miR-31-5p mmu-miR-429-3p

microRNA set: Lung Neoplasms
